# polarized epithelial cell differentiation (GO:0030859)

Organism: Mus musculus
Source: miEAA, GO Annotations indirect mature

microRNAs (15):
- mmu-miR-362-3p
- mmu-miR-377-3p
- mmu-miR-1948-3p
- mmu-miR-92a-3p
- mmu-miR-9-5p
- mmu-miR-342-3p
- mmu-miR-30e-5p
- mmu-miR-3061-3p
- mmu-miR-1191a
- mmu-miR-329-3p
- mmu-miR-26a-5p
- mmu-miR-694
- mmu-miR-181a-5p
- mmu-miR-203-3p
- mmu-miR-20a-5p
